Wnt signaling pathway involved in forebrain neuroblast division (GO:0021874)
Mus musculus, miEAA, GO Annotations indirect mature

microRNAs (6):
- mmu-miR-16-5p
- mmu-miR-27a-3p
- mmu-miR-15a-5p
- mmu-miR-183-5p
- mmu-miR-30e-5p
- mmu-miR-19a-3p
